Organism: Homo sapiens
Source: DGIdb

Targets (6):
- DRD3 (dopamine receptor D3): inhibitor; ChEMBL
- HTR2A (5-hydroxytryptamine receptor 2A): inhibitor; ChEMBL
- KCNH2 (potassium voltage-gated channel subfamily H member 2): DTC
- DRD4 (dopamine receptor D4): inhibitor; ChEMBL
- DRD2 (dopamine receptor D2): inhibitor; ChEMBL
- HTR2C (5-hydroxytryptamine receptor 2C): inhibitor; ChEMBL

Compound: LOXAPINE SUCCINATE
